Organism: Mus musculus
Source: Alliance of Genome Resources disease annotations
Evidence codes: IEA electronic annotation; TAS traceable author statement

Associated genes (1):
- Pklr (pyruvate kinase liver and red blood cell): implicated, TAS (Pklr<slc>) PMID:7579416; TAS (Pklr<char4>) PMID:14595440 | implicated via orthology, IEA based on PKLR (Hsa)

Disease: congenital nonspherocytic hemolytic anemia 2
A congenital nonspherocytic hemolytic anemia that has material basis in homozygous or compound heterozygous mutation in the PKLR gene on chromosome 1q22.
Identifier: DOID:0111077
Synonyms: CNSHA2; hemolytic anemia due to red cell pyruvate kinase deficiency; PK deficiency; pyruvate kinase deficiency; pyruvate kinase deficiency of erythrocyte; pyruvate kinase deficiency of red cells
Parent terms: is a autosomal recessive disease; is a congenital nonspherocytic hemolytic anemia; is a Pyruvate Metabolism, Inborn Errors
